# PMC7276515-mmc2.xlsx-Chen MESA FOS-Gene FOS

Organism: Homo sapiens
Source: Enrichr library Rummagene transcription factors
Set type: gene sets mined from supplementary tables of open-access papers
Resource: https://rummagene.com/

Genes (13):
- ADAR (adenosine deaminase RNA specific)
- AMOT (angiomotin)
- BIRC3 (baculoviral IAP repeat containing 3)
- CD200R1 (CD200 receptor 1)
- CD200R1L (CD200 receptor 1 like)
- GAS6 (growth arrest specific 6)
- LGALS3 (galectin 3)
- NACC2 (NACC family member 2)
- NCOA3 (nuclear receptor coactivator 3)
- PEX16 (peroxisomal biogenesis factor 16)
- SCARB1 (scavenger receptor class B member 1)
- SOCS5 (suppressor of cytokine signaling 5)
- TMEM97 (transmembrane protein 97)

Study: PMC7276515
